Gene group: CEA cell adhesion molecule family (CEACAM)
Species: Homo sapiens
Database: HGNC gene groups
Description: References: PMID:23903773.
Identifier: HGNC group 906
Parent terms: subgroup of Carcinoembryonic antigen family

Members (24):
- CEACAMP9 (CEA cell adhesion molecule pseudogene 9)
- CEACAM20 (CEA cell adhesion molecule 20)
- CEACAM5 (CEA cell adhesion molecule 5)
- CEACAMP2 (CEA cell adhesion molecule pseudogene 2)
- CEACAMP5 (CEA cell adhesion molecule pseudogene 5)
- CEACAMP7 (CEA cell adhesion molecule pseudogene 7)
- CEACAM22P (CEA cell adhesion molecule 22, pseudogene)
- CEACAM3 (CEA cell adhesion molecule 3)
- CEACAMP10 (CEA cell adhesion molecule pseudogene 10)
- CEACAM8 (CEA cell adhesion molecule 8)
- CEACAM19 (CEA cell adhesion molecule 19)
- CEACAMP1 (CEA cell adhesion molecule pseudogene 1)
- CEACAM16 (CEA cell adhesion molecule 16, tectorial membrane component)
- CEACAMP8 (CEA cell adhesion molecule pseudogene 8)
- CEACAM1 (CEA cell adhesion molecule 1)
- CEACAMP11 (CEA cell adhesion molecule pseudogene 11)
- CEACAM18 (CEA cell adhesion molecule 18)
- CEACAM6 (CEA cell adhesion molecule 6)
- CEACAMP6 (CEA cell adhesion molecule pseudogene 6)
- CEACAMP4 (CEA cell adhesion molecule pseudogene 4)
- CEACAM7 (CEA cell adhesion molecule 7)
- CEACAM21 (CEA cell adhesion molecule 21)
- CEACAM4 (CEA cell adhesion molecule 4)
- CEACAMP3 (CEA cell adhesion molecule pseudogene 3)
